Organism: Canis lupus familiaris
Source: Gene Ontology annotations
Aspect: biological process
Further genes annotated only to more specific terms: 1298
Evidence codes: IBA biological aspect of ancestor; IEA electronic annotation; ISS sequence or structural similarity

Genes annotated directly: involved in, IEA (1023):
A0A8I3MCE3, A0A8I3MD81, A0A8I3MEU5, A0A8I3MH75, A0A8I3MHB9, A0A8I3MJY8, A0A8I3MKG0, A0A8I3ML65, A0A8I3MM36, A0A8I3MNB4, A0A8I3MSC0, A0A8I3MSW4, A0A8I3MSZ9, A0A8I3MT66, A0A8I3MTG6, A0A8I3MTI1, A0A8I3MU03, A0A8I3MUP8, A0A8I3MUU5, A0A8I3MV54, A0A8I3MYD1, A0A8I3MZV1, A0A8I3N3C2, A0A8I3N5I9, A0A8I3N9J1,
A0A8I3N9U0, A0A8I3NCT1, A0A8I3NFT1, A0A8I3NHH2, A0A8I3NL97, A0A8I3NRA7, A0A8I3NX34, A0A8I3NY26, A0A8I3NZU7, A0A8I3P0X2, A0A8I3P1G5, A0A8I3P1W6, A0A8I3P559, A0A8I3P7F0, A0A8I3P8M2, A0A8I3P8X6, A0A8I3P9J8, A0A8I3PAQ7, A0A8I3PEM3, A0A8I3PFQ2, A0A8I3PN90, A0A8I3PPJ5, A0A8I3PRV9, A0A8I3PS08, A0A8I3PXD3,
A0A8I3Q0G1, A0A8I3RPQ2, A0A8I3RS26, A0A8I3RYP4, A0A8I3RZN4, A0A8I3S2G7, A0A8I3S2Z9, A0A8I3S3M4, A0A8I3S4R9, A0A8I3S5F4, A0A8I3SB09, A0A8I3SCL8, ABCG4, ABT1, ACVR1B, AGO2, AHR, AHRR, AIRE, AJUBA, ALX1, ALX3, ALX4, ANHX, AR,
ARID1A, ARID1B, ARID2, ARID3A, ARID3B, ARID3C, ARID4A, ARID4B, ARID5B, ARNT, ARNT2, ARX, ASXL1, ASXL2, ASXL3, ATF1, ATF2, ATF3, ATF4, ATF5, ATF6, ATF6B, ATF7IP, ATOH7, ATXN1,
ATXN1L, BACH1, BACH2, BARHL1, BARHL2, BARX1, BARX2, BATF, BATF2, BATF3, BAZ1A, BHLHE40, BHLHE41, BMAL1, BMAL2, BNC1, BNC2, BPTF, BRD3, BRPF1, BSX, CAMTA1, CAMTA2, CASZ1, CBFA2T2,
CBFA2T3, CBFB, CDC5L, CDCA7, CDCA7L, CDX1, CDX2, CDX4, CEBPB, CEBPE, CEBPG, CELSR2, CHEK2, CIITA, CITED1, CITED2, CITED4, CLOCK, CNOT3, CREB1, CREB3, CREB3L1, CREB3L2, CREB3L3, CREB3L4,
CREB5, CREBBP, CREBRF, CREM, CTCF, CTR9, CUX1, CUX2, DBP, DBX1, DBX2, DDIT3, DLX1, DLX2, DLX3, DLX4, DLX5, DLX6, DMBX1, DMRT1, DMRT2, DMRT3, DMRTA1, DMRTA2, DMRTB1,
DMRTC2, DMTF1, DNAJC2, DPRX, DR1, DRGX, DVL1, DVL2, E2F1, E2F2, E2F3, E2F4, E2F5, E2F6, E2F7, E2F8, EBF1, EBF2, EBF3, EBF4, EDF1, EHF, ELF1, ELF2, ELF3,
ELF4, ELF5, ELK1, ELK3, ELK4, EMID1, EMX1, EMX2, EN1, EN2, ENG, EOMES, EP300, EPAS1, ERF, ERFL, ERG, ERN2, ESR1, ESR2, ESRRB, ESRRG, ESX1, ETS1, ETS2,
ETV1, ETV2, ETV3, ETV3L, ETV4, ETV5, ETV6, ETV7, EVX1, EVX2, FEV, FLI1, FOS, FOSB, FOSL1, FOSL2, FOXA1, FOXA2, FOXA3, FOXB1, FOXB2, FOXC1, FOXC2, FOXD1, FOXD2,
FOXD3, FOXE1, FOXE3, FOXF1, FOXF2, FOXG1, FOXH1, FOXI1, FOXI2, FOXI3, FOXJ1, FOXJ2, FOXJ3, FOXK1, FOXK2, FOXL1, FOXL3, FOXN1, FOXN4, FOXO1, FOXO3, FOXO4, FOXO6, FOXP1, FOXP2,
FOXP3, FOXP4, FOXR1, FOXR2, FOXS1, FUBP1, FUS, GABPA, GATA1, GATA2, GATA3, GATA4, GATA5, GATA6, GATAD1, GATAD2A, GATAD2B, GBX1, GBX2, GCM1, GCM2, GLI3, GSC, GSC2, GSX1,
GSX2, GTF2E1, GTF2E2, GTF2H3, GTF2I, GTF2IRD1, HBP1, HCFC2, HDAC10, HELT, HES1, HES2, HES4, HES5, HES6, HES7, HESX1, HEY1, HEY2, HEYL, HHEX, HIF1A, HIF3A, HINFP, HIRA,
HIVEP3, HLF, HLX, HMGA2, HMX1, HMX2, HMX3, HNF4A, HNF4G, HNRNPK, HOXA1, HOXA10, HOXA11, HOXA13, HOXA2, HOXA3, HOXA4, HOXA5, HOXA6, HOXA7, HOXA9, HOXB1, HOXB13, HOXB2, HOXB3,
HOXB4, HOXB5, HOXB6, HOXB7, HOXB8, HOXB9, HOXC10, HOXC11, HOXC12, HOXC13, HOXC4, HOXC5, HOXC6, HOXC8, HOXD1, HOXD10, HOXD12, HOXD13, HOXD3, HOXD4, HOXD9, HSF1, HSF2, HSF4, HSF5,
IKZF2, IKZF4, ING1, ING2, INO80, IRF1, IRF2, IRF3, IRF4, IRF5, IRF6, IRF8, IRX1, IRX2, IRX3, IRX4, IRX5, IRX6, ISL1, ISL2, ISX, ITGB3BP, JARID2, JDP2, JUN,
JUNB, JUND, KAT2A, KAT2B, KAT5, KAT6A, KAT6B, KAT7, KAT8, KDM1A, KDM4A, KDM4B, KDM4C, KDM5B, KHSRP, KLF1, KMT2A, KMT2B, L3MBTL1, L3MBTL2, L3MBTL3, L3MBTL4, LBH, LBX1, LHX1,
LHX2, LHX3, LHX4, LHX5, LHX6, LHX8, LHX9, LIMD1, LIN52, LMX1A, LMX1B, LOC100682968, LOC100684414, LOC100684878, LOC100685462, LOC100685630, LOC100686146, LOC100686484, LOC100686571, LOC100688087, LOC100688858, LOC100855887, LOC100856603, LOC102151519, LOC102152013,
LOC102152102, LOC102152670, LOC102155336, LOC102156679, LOC102156813, LOC102157134, LOC106558942, LOC106558999, LOC106559057, LOC106559648, LOC111089988, LOC111094819, LOC111098992, LOC119863914, LOC119865621, LOC119868502, LOC119868751, LOC119868754, LOC119870089, LOC119870872, LOC119871425, LOC119875988, LOC119876014, LOC119878088, LOC119878743,
LOC119881384, LOC476394, LOC477391, LOC481034, LOC481675, LOC481709, LOC482280, LOC482454, LOC482938, LOC484365, LOC484540, LOC484559, LOC484590, LOC484933, LOC484934, LOC484969, LOC485121, LOC486787, LOC487079, LOC488951, LOC490422, LOC491957, LOC606761, LOC607038, LOC607149,
LOC607692, LOC609817, LOC610407, LOC611670, LOC612524, LRIF1, LRRFIP1, LRRFIP2, MAF, MAFA, MAFB, MAFF, MAFG, MAFK, MAZ, MBIP, MBTD1, MED15, MED31, MEF2A, MEF2B, MEF2C, MEF2D, MEIS1, MEIS2,
MEIS3, MEOX1, MEOX2, MGA, MIDEAS, MIER1, MIER2, MIER3, MITF, MIXL1, MLLT10, MLLT6, MN1, MNX1, MORF4L1, MORF4L2, MRGBP, MSL3, MSR1, MSX1, MSX2, MTA1, MTA2, MTERF3, MYB,
MYBBP1A, MYBL1, MYBL2, MYCL, MYCN, MYF5, MYF6, MYOD1, MYOG, MYRF, MYRFL, MYSM1, MYT1, MYT1L, NANOG, NCOA1, NCOA2, NCOA3, NCOR1, NCOR2, NELFE, NEUROD2, NEUROD4, NEUROD6, NFAT5,
NFATC1, NFATC2, NFATC3, NFATC4, NFE2, NFE2L1, NFE2L2, NFE2L3, NFIA, NFIB, NFIC, NFIX, NFKB1, NFKB2, NFKBIZ, NFX1, NFYA, NFYB, NIF3L1, NKX1-1, NKX1-2, NKX2-1, NKX2-2, NKX2-3, NKX2-4,
NKX2-5, NKX2-6, NKX2-8, NKX3-1, NKX3-2, NKX6-1, NKX6-2, NKX6-3, NLK, NOTCH1, NOTCH2, NOTCH3, NPAS1, NPAS2, NPAS3, NR1D1, NR1D2, NR1H2, NR1H3, NR1H4, NR1I2, NR1I3, NR2C1, NR2C2, NR2E1,
NR2E3, NR2F1, NR2F2, NR2F6, NR3C1, NR3C2, NR4A1, NR4A2, NR4A3, NR5A1, NR5A2, NR6A1, NRL, NSD1, OGG1, OLIG2, OTP, OTX1, OTX2, PATZ1, PAX1, PAX2, PAX3, PAX4, PAX5,
PAX6, PAX7, PAX8, PAX9, PBX1, PBX2, PBX3, PBX4, PDX1, PGR, PHB1, PHOX2A, PHOX2B, PITX1, PITX2, PITX3, PKNOX1, PKNOX2, PML, POGK, POU1F1, POU2AF1, POU2AF2, POU2AF3, POU2F1,
POU2F2, POU2F3, POU3F1, POU3F2, POU3F3, POU3F4, POU4F1, POU4F2, POU4F3, POU5F1, POU6F1, POU6F2, PPARA, PPARD, PPARGC1B, PPP1R13L, PRDM5, PROP1, PROX1, PROX2, PRRX1, PRRX2, PTF1A, PWP1, RARA,
RARB, RARG, RAX, RAX2, RBBP4, RBM15, RBM15B, RBPJ, RBPJL, RCOR1, RCOR2, RCOR3, RECQL5, REL, RELA, RELB, RERE, RFX1, RFX2, RFX3, RFX5, RFX6, RFX7, RFX8, RNF14,
RNF20, RNF40, RNF6, RORA, RORB, RORC, RPL11, RUNX1, RUNX1T1, RUNX2, RUNX3, RXRA, RXRB, RXRG, RYBP, SAP130, SAP25, SAP30BP, SBNO2, SCMH1, SCML2, SERTAD3, SETD2, SETD7, SFMBT1,
SFMBT2, SGF29, SHOX, SHOX2, SIM1, SIM2, SIN3A, SIN3B, SIX1, SIX2, SIX4, SIX5, SMAD1, SMAD2, SMAD3, SMAD4, SMAD5, SMAD6, SMAD7, SMAD9, SMARCA2, SMARCA4, SMARCC1, SMARCC2, SNAPC4,
SOHLH2, SOX14, SOX17, SOX21, SOX3, SOX4, SP1, SP3, SPDEF, SPEN, SPI1, SPIB, SPIC, SPTY2D1, SPZ1, SRF, ST18, STAT1, STAT2, STAT3, STAT4, STAT5A, STAT5B, STAT6, SUB1,
SUFU, SUPT4H1, TADA2A, TAF15, TAF1A, TAF1B, TAF4, TAF4B, TAF5L, TAF6L, TBP, TBR1, TBX1, TBX10, TBX15, TBX18, TBX19, TBX2, TBX20, TBX21, TBX3, TBX4, TBX5, TBX6, TBXT,
TCIM, TEAD1, TEAD2, TEAD3, TEAD4, TEF, TERF1, TERF2, TERF2IP, TFAP2A, TFAP2B, TFAP2C, TFAP2D, TFAP2E, TFDP1, TFDP2, TFE3, TFEB, TFEC, TGFBRAP1, TGIF1, TGIF2, TGIF2LX, THAP10, THRA,
THRB, TLE1, TLE2, TLE3, TLE4, TLE5, TLE7, TLX1, TLX2, TLX3, TP53, TP63, TP73, TRERF1, TRIP4, TRPS1, TRRAP, TSG101, UEVLD, UNCX, USP13, UTY, VAX1, VAX2, VDR,
VENTX, VGLL1, VGLL2, VGLL3, VGLL4, VSX2, WDR43, WT1, WTIP, WWC2, XBP1, YAF2, YEATS2, YEATS4, ZBED1, ZBTB38, ZFHX2, ZFHX3, ZFHX4, ZFP1, ZFP14, ZFP37, ZFP90, ZFX, ZKSCAN1,
ZKSCAN2, ZKSCAN5, ZKSCAN7, ZKSCAN8, ZMYND8, ZNF10, ZNF112, ZNF12, ZNF132, ZNF133, ZNF140, ZNF157, ZNF169, ZNF175, ZNF18, ZNF180, ZNF182, ZNF184, ZNF189, ZNF19, ZNF197, ZNF202, ZNF205, ZNF213, ZNF214,
ZNF215, ZNF227, ZNF229, ZNF23, ZNF248, ZNF250, ZNF263, ZNF268, ZNF274, ZNF280C, ZNF283, ZNF285, ZNF286A, ZNF287, ZNF300, ZNF304, ZNF311, ZNF316, ZNF317, ZNF326, ZNF331, ZNF333, ZNF334, ZNF34, ZNF35,
ZNF350, ZNF354B, ZNF383, ZNF394, ZNF398, ZNF404, ZNF41, ZNF423, ZNF432, ZNF436, ZNF445, ZNF45, ZNF454, ZNF460, ZNF461, ZNF473, ZNF483, ZNF484, ZNF485, ZNF496, ZNF500, ZNF510, ZNF517, ZNF529, ZNF536,
ZNF541, ZNF556, ZNF566, ZNF567, ZNF583, ZNF584, ZNF597, ZNF599, ZNF605, ZNF606, ZNF619, ZNF621, ZNF624, ZNF630, ZNF639, ZNF641, ZNF662, ZNF667, ZNF674, ZNF689, ZNF699, ZNF7, ZNF703, ZNF71, ZNF711,
ZNF746, ZNF75D, ZNF76, ZNF772, ZNF782, ZNF783, ZNF786, ZNF787, ZNF789, ZNF79, ZNF790, ZNF792, ZNF793, ZNF8, ZNF81, ZNF829, ZNF835, ZNF862, ZNF875, ZNF879, ZNF892, ZSCAN25, ZZZ3

Genes annotated directly: involved in, IEA; IBA (35):
- CCAR1 (cell division cycle and apoptosis regulator 1)
- ZNF252 (zinc finger protein 252)
- CCAR2 (cell cycle and apoptosis regulator 2)
- ZNF114 (zinc finger protein 114)
- VSX1 (visual system homeobox 1)
- SBNO1 (strawberry notch homolog 1)
- SOHLH1 (spermatogenesis and oogenesis specific basic helix-loop-helix 1)
- ZFP92 (ZFP92 zinc finger protein)
- FOXN3 (forkhead box N3)
- ZNF713 (zinc finger protein 713)
- ZFP69B (ZFP69 zinc finger protein B)
- NFILZ (NFIL3 like basic leucine zipper)
- HMGA1 (high mobility group AT-hook 1)
- FOXN2 (forkhead box N2)
- A0A8I3PF32
- ZFP28 (ZFP28 zinc finger protein)
- MYCBP (MYC binding protein)
- ZNF846 (zinc finger protein 846)
- ZNF282 (zinc finger protein 282)
- NAB2 (NGFI-A binding protein 2)
- ZNF565 (zinc finger protein 565)
- LOC100686099 (zinc finger protein 84)
- CREBL2 (cAMP responsive element binding protein like 2)
- A0A8I3NLH6
- FOXM1 (forkhead box M1)
- A0A8I3MIW6
- PERM1 (PPARGC1 and ESRR induced regulator, muscle 1)
- LOC119870868 (zinc finger protein 324A-like)
- ZNF382 (zinc finger protein 382)
- TCFL5
- LOC484341 (zinc finger protein 268-like)
- NAB1 (NGFI-A binding protein 1)
- ZNF777 (zinc finger protein 777)
- ZNF135 (zinc finger protein 135)
- ZNF354A (zinc finger protein 354A)

Genes annotated directly: involved in, IBA (41):
AFF1, PRMT8, PRMT7, ZNF518A, PLAG1, LOC100688177, ZNF507, LOC119868446, PSPC1, PRMT9, A0A8I3PI22, A0A8I3NCQ9, CARM1, SPIN1, PRMT6, ZNF664, NSD2, ZFP62, ZFP64, ZNF513, A0A8I3NZ01, ACTR8, DEK, ZNF143, AFF4,
ZNF142, PRMT1, ZNF341, A0A8I3SAV6, ZNF827, LOC609469, MLF2, MLF1, SFPQ, ACTR5, ZNF502, ZNF407, VHL, PBXIP1, MZF1, ZUP1

Genes annotated directly: involved in, IBA; IEA (54):
- AEBP1 (AE binding protein 1)
- APBB1 (amyloid beta precursor protein binding family B member 1)
- APBB2 (amyloid beta precursor protein binding family B member 2)
- APBB3 (amyloid beta precursor protein binding family B member 3)
- ASCC1 (activating signal cointegrator 1 complex subunit 1)
- ASCC2 (activating signal cointegrator 1 complex subunit 2)
- ASH1L (ASH1 like histone lysine methyltransferase)
- ATF7IP2
- ATP1B4 (ATPase Na+/K+ transporting family member beta 4)
- BRD2 (bromodomain containing 2)
- BRD4 (bromodomain containing 4)
- BRDT (bromodomain testis associated)
- CTCFL (CCCTC-binding factor like)
- DAXX (death domain associated protein)
- GPBP1 (GC-rich promoter binding protein 1)
- GPBP1L1 (GC-rich promoter binding protein 1 like 1)
- HCFC1 (host cell factor C1)
- ING5 (inhibitor of growth family member 5)
- KDM5A (lysine demethylase 5A)
- KDM5C (lysine demethylase 5C)
- KDM5D (lysine (K)-specific demethylase 5D)
- KMT2E (lysine methyltransferase 2E (inactive))
- LIN54 (lin-54 DREAM MuvB core complex component)
- LOC119868748 (protein WWC3-like)
- LOC119868798 (tesmin-like)
- NFXL1
- NSD3 (nuclear receptor binding SET domain protein 3)
- POGZ (pogo transposable element derived with ZNF domain)
- PRDM15 (PR/SET domain 15)
- PRDM8 (PR/SET domain 8)
- PRMT5 (protein arginine methyltransferase 5)
- RPS6KA5 (ribosomal protein S6 kinase A5)
- SAP30 (Sin3A associated protein 30)
- SAP30L (SAP30 like)
- SCRT1 (scratch family transcriptional repressor 1)
- SCRT2 (scratch family transcriptional repressor 2)
- SETBP1 (SET binding protein 1)
- SETD5 (SET domain containing 5)
- SNAI1 (snail family transcriptional repressor 1)
- SNAI2 (snail family transcriptional repressor 2)
- SNAI3 (snail family transcriptional repressor 3)
- TESMIN (testis expressed metallothionein like protein)
- THAP7 (THAP domain containing 7)
- UTP4 (UTP4 small subunit processome component)
- WWC1 (WW and C2 domain containing 1)
- WWC3 (WWC family member 3)
- ZBTB4 (zinc finger and BTB domain containing 4)
- ZNF217 (zinc finger protein 217)
- ZNF219 (zinc finger protein 219)
- ZNF280B (zinc finger protein 280B)
- ZNF280D (zinc finger protein 280D)
- ZNF488 (zinc finger protein 488)
- ZNF516 (zinc finger protein 516)
- ZNF646 (zinc finger protein 646)

Genes annotated directly: involved in, IEA; ISS (4):
ESRRA, MYC, CRX, PPARG

GO term: regulation of DNA-templated transcription
Any process that modulates the frequency, rate or extent of cellular DNA-templated transcription.
Identifier: GO:0006355
Synonyms: regulation of cellular transcription, DNA-dependent; regulation of transcription, DNA-dependent; regulation of transcription, DNA-templated
Parent terms: is a regulation of gene expression; is a regulation of RNA biosynthetic process
Regulates: regulates DNA-templated transcription
Child terms with annotated genes: regulation of transcription by galactose (1); regulation of transcription by RNA polymerase I (23); regulation of transcription by RNA polymerase II (1911); regulation of transcription by RNA polymerase III (15); regulation of DNA-templated transcription elongation (52); negative regulation of DNA-templated transcription (837); positive regulation of DNA-templated transcription (1115); carbon catabolite regulation of transcription (3); regulation of transcription by glucose (3); regulation of lncRNA transcription (2); regulation of miRNA transcription (41); regulation of mitochondrial transcription (7); regulation of DNA-templated transcription initiation (40)
